Organism: Homo sapiens
Source: Orphanet rare diseases and associated genes

Associated genes (1):
- IDH2 (isocitrate dehydrogenase (NADP(+)) 2): biomarker tested, PMID:19228619 PMID:19554337 PMID:23109653

Disease: Gemistocytic astrocytoma
Identifier: ORPHA:251604
Parent terms: is a Diffuse astrocytoma
